GO term: purine nucleotide transmembrane transporter activity
Species: Gallus gallus
Database: Gene Ontology annotations
Description: Enables the transfer of a purine nucleotide, any compound consisting of a purine nucleoside esterified with (ortho)phosphate, from one side of a membrane to the other.
Identifier: GO:0015216
Parent terms: is a nucleotide transmembrane transporter activity
Child terms with annotated genes: adenine nucleotide transmembrane transporter activity (17); guanine nucleotide transmembrane transporter activity (3); purine ribonucleotide transmembrane transporter activity (15); purine nucleotide uniporter activity (1)
Aspect: molecular function
Evidence codes: IEA electronic annotation

Genes annotated directly (1):
- ABCC5 (ATP binding cassette subfamily C member 5): enables, IEA

Further genes annotated to more specific terms (17):
- SLC25A42 (solute carrier family 25 member 42)
- SLC25A5 (solute carrier family 25 member 5)
- SLC25A4 (solute carrier family 25 member 4)
- SLC25A47 (solute carrier family 25 member 47)
- SLC25A51 (solute carrier family 25 member 51)
- SLC35B1 (solute carrier family 35 member B1)
- SLC25A17 (solute carrier family 25 member 17)
- SLC25A25 (solute carrier family 25 member 25)
- PANX1 (pannexin 1)
- SLC17A9 (solute carrier family 17 member 9)
- LRRC8A (leucine rich repeat containing 8 VRAC subunit A)
- A0A8V0YYX9
- SLC19A1 (solute carrier family 19 member 1)
- SLC35B2 (solute carrier family 35 member B2)
- SLC35B3 (solute carrier family 35 member B3)
- SLC25A6 (solute carrier family 25 member 6)
- ANKH (ANKH inorganic pyrophosphate transport regulator)
